mRNA 3'-end processing
Mus musculus, miEAA, miRPathDB GO Biological process mature

microRNAs (3):
mmu-miR-369-3p, mmu-miR-374b-5p, mmu-miR-874-3p
